# autosomal recessive congenital nystagmus 8

Organism: Caenorhabditis elegans
Source: Alliance of Genome Resources disease annotations
Evidence codes: IEA electronic annotation

An autosomal recessive congenital nystagmus characterized by the presence of bilateral horizontal nystagmus in the absence of other neurologic signs or symptoms and that has material basis in homozygous mutation in the ROBO1 gene on chromosome 3p12.3.

Associated genes (1):
- sax-3 (Protein sax-3): implicated via orthology, IEA based on ROBO1 (Hsa)

Identifier: DOID:0061178
Synonyms: congenital nystagmus 8; congenital nystagmus 8, autosomal recessive; NYS8
Parent terms: is a autosomal recessive congenital nystagmus
